abolished protein localization to prospore membrane during meiosis II with protein mislocalized to plasma membrane
Schizosaccharomyces pombe, PomBase single-locus phenotype annotations

A cell phenotype in which the localization of a protein to the prospore membrane does not occur, and the protein is instead present in the plasma membrane, during the second meiotic nuclear division.

Identifier: FYPO:0004445
Synonyms: abolished protein localisation to prospore membrane during meiosis II with protein mislocalised to plasma membrane; abolished protein localization to forespore membrane during meiosis II with protein mislocalized to plasma membrane; abolished protein localization to prospore membrane during second meiotic nuclear division with protein mislocalized to plasma membrane; protein localization to prospore membrane abolished during meiosis II with protein mislocalized to plasma membrane
Parent terms: is a abnormal protein localization to prospore membrane; is a abnormal protein localization during meiosis; is a abolished protein localization during meiotic cell cycle

Genes whose perturbation gives this phenotype (1):
- act1 (actin): cps8-188 (amino_acid_mutation, Not assayed or wild type, microscopy) PMID:21832151
